GO term: positive regulation of ecdysone receptor signaling pathway
Species: Drosophila melanogaster
Database: Gene Ontology annotations
Description: Any process that activates or increases the frequency, rate or extent of any ecdysone receptor signaling pathway.
Identifier: GO:0120142
Synonyms: positive regulation of ecdysone receptor-mediated signaling pathway
Parent terms: is a positive regulation of intracellular steroid hormone receptor signaling pathway; is a regulation of ecdysone receptor signaling pathway
Regulates: positively regulates ecdysone receptor signaling pathway
Aspect: biological process
Evidence codes: IDA direct assay; IGI genetic interaction; IMP mutant phenotype

Genes annotated directly (6):
- trr (trithorax-related): involved in, IGI with Lpt PMID:22569554
- Lpt (Lost PHDs of trr): involved in, IGI with EcR, usp, trr PMID:22569554
- pzg (putzig): involved in, IMP PMID:21385730
- Art4 (Arginine methyltransferase 4): involved in, IDA PMID:18695041
- DENR (Density regulated protein): involved in, IMP PMID:25043021
- TP53INP (Tumor protein p53 inducible nuclear protein): involved in, IMP PMID:20888228
